Organism: Homo sapiens
Source: DISEASES (Jensen lab), knowledge channel; confidence from 1 to 5

Genes annotated directly (1):
- ATP2A1 (ATPase sarcoplasmic/endoplasmic reticulum Ca2+ transporting 1): confidence 5, MedlinePlus

Term: atrophic muscular disease
A neuromuscular disease that is characterized by an abnormal reduction in the muscle volume and atrophy.
Identifier: DOID:913
Synonyms: atrophic muscular disorder; atrophic muscular disorders; disuse atrophies; disuse atrophy; spinobulbar atrophies; spinobulbar atrophy
Parent terms: is a muscle tissue disease
Child terms with annotated genes: Brody myopathy (1)
